STING-associated vasculopathy with onset in infancy
Rattus norvegicus, Alliance of Genome Resources disease annotations

An autoimmune disease of the cardiovascular system characterized by onset in infancy of autoinflammatory vasculopathy causing severe skin lesions, particularly affecting the face, ears, nose, and digits, and resulting in ulceration, eschar formation, necrosis, and, in some cases, amputation that has material basis in heterozygous gain of function mutation in the TMEM173 gene on chromosome 5q31.

Identifier: DOID:0111457
Synonyms: SAVI; STING-associated vasculopathy, infantile-onset
Parent terms: is a autosomal dominant disease; is a autoimmune disease of cardiovascular system; is a vascular disease; is a Hereditary Autoinflammatory Diseases
Evidence codes: IEA electronic annotation

Associated genes (1):
- Sting1 (stimulator of interferon response cGAMP interactor 1): implicated via orthology, IEA based on STING1 (Hsa), Sting1 (Mmu)
